GO term: UTP metabolic process
Species: Homo sapiens
Database: Gene Ontology annotations
Description: The chemical reactions and pathways involving UTP, uridine (5'-)triphosphate.
Identifier: GO:0046051
Synonyms: UTP metabolism
Parent terms: is a nucleoside triphosphate metabolic process; is a pyrimidine ribonucleoside triphosphate metabolic process; is a pyrimidine ribonucleotide metabolic process
Child terms with annotated genes: UTP biosynthetic process (9); UTP catabolic process (1)
Aspect: biological process
Evidence codes: IDA direct assay

Genes annotated directly (1):
- AK3 (adenylate kinase 3): involved in, IDA PMID:11485571

Further genes annotated to more specific terms (10):
NME5, NME6, NME2, ENTPD7, NME9, CAD, NME4, NME1, NME7, NME3
